Organism: Homo sapiens
Source: Harmonizome dataset GO Biological Process Annotations 2023
Set type: biological process
Association: gene-biological process associations from curated gene annotations
Measurement: association by literature curation

Genes (19):
- ABCA12 (ATP binding cassette subfamily A member 12)
- AQP3 (aquaporin 3 (Gill blood group))
- BMP4 (bone morphogenetic protein 4)
- DLL1 (delta like canonical Notch ligand 1)
- ERRFI1 (ERBB receptor feedback inhibitor 1)
- GDF3 (growth differentiation factor 3)
- IL20 (interleukin 20)
- KDF1 (keratinocyte differentiation factor 1)
- KLF7 (KLF transcription factor 7)
- MAFF (MAF bZIP transcription factor F)
- MAFG (MAF bZIP transcription factor G)
- ROCK1 (Rho associated coiled-coil containing protein kinase 1)
- ROCK2 (Rho associated coiled-coil containing protein kinase 2)
- SFN (stratifin)
- SFRP4 (secreted frizzled related protein 4)
- SGPP1 (sphingosine-1-phosphate phosphatase 1)
- SULT2B1 (sulfotransferase family 2B member 1)
- ZFP36 (ZFP36 zinc finger CCCH-type)
- ZFP36L1 (ZFP36 like 1 zinc finger CCCH-type)

Gene list: regulation of epidermal cell differentiation
Any process that modulates the frequency, rate or extent of epidermal cell differentiation. (Gene Ontology, GO_0045604)
Link: http://amigo.geneontology.org/amigo/term/GO_0045604
